interleukin-2 binding
Mus musculus, Gene Ontology annotations

Binding to interleukin-2.

Identifier: GO:0019976
Synonyms: IL-2 binding
Parent terms: is a growth factor binding; is a cytokine binding
Aspect: molecular function
Evidence codes: IBA biological aspect of ancestor; IEA electronic annotation; IPI physical interaction; ISO sequence orthology

Genes annotated directly (3):
- Il2rg (interleukin 2 receptor, gamma chain): enables, IPI with Il2 (has input Il2) PMID:8262055
- Il2rb (interleukin 2 receptor, beta chain): enables, IPI with Il2 (has input Il2) PMID:8262055; IBA; ISO; IEA
- Il2ra (interleukin 2 receptor, alpha chain): enables, IPI with Il2 (has input Il2) PMID:8262055; IPI with UniProtKB:P60568 PMID:8262055; IEA
